Compound: MLS6585
Species: Homo sapiens
Database: Probes & Drugs

Targets (5):
- KMT2A (lysine methyltransferase 2A): biochemical pActivity 4.5
- MAPT (microtubule associated protein tau): biochemical pActivity 4.35
- PDE4B (phosphodiesterase 4B): biochemical pActivity 6.7
- PDE4D (phosphodiesterase 4D): biochemical pActivity 6.5
- RORC (RAR related orphan receptor C): biochemical pActivity 5.55
